microRNA set: NEK4
Species: Homo sapiens
Database: miEAA, miRTarBase mature

microRNAs (32):
- hsa-miR-1288-5p
- hsa-miR-1321
- hsa-miR-1910-3p
- hsa-miR-197-3p
- hsa-miR-2909
- hsa-miR-3162-5p
- hsa-miR-3190-5p
- hsa-miR-3622a-3p
- hsa-miR-3622b-3p
- hsa-miR-3714
- hsa-miR-383-3p
- hsa-miR-3926
- hsa-miR-3942-3p
- hsa-miR-4257
- hsa-miR-4433a-3p
- hsa-miR-4514
- hsa-miR-4692
- hsa-miR-4738-3p
- hsa-miR-4739
- hsa-miR-4756-5p
- hsa-miR-4768-3p
- hsa-miR-544b
- hsa-miR-548s
- hsa-miR-6511a-5p
- hsa-miR-6760-5p
- hsa-miR-6765-3p
- hsa-miR-6808-5p
- hsa-miR-6847-5p
- hsa-miR-6849-3p
- hsa-miR-6893-5p
- hsa-miR-7162-3p
- hsa-miR-940
